autosomal recessive intellectual developmental disorder 65
Rattus norvegicus, Rat Genome Database disease ontology annotations

An autosomal recessive intellectual developmental disorder that has material basis in homozygous or compound heterozygous mutation in the KDM5B gene on chromosome 1q32.

Identifier: DOID:0081226
Synonyms: INTELLECTUAL DISABILITY, AUTOSOMAL RECESSIVE 65; KDM5B-related condition; KDM5B-RELATED DISORDERS; Mental Retardation, Autosomal Recessive 65; MRT65
Parent terms: is a autosomal recessive intellectual developmental disorder
Evidence codes: ISO sequence orthology

Genes annotated directly (1):
- Kdm5b (lysine demethylase 5B): ISO from OMIM; ISO from ClinVar PMID:25741868
